Organism: Homo sapiens
Source: GeneSigDB
Tissue: Stem Cell
Study organism: Human
Platform: Custom cDNA Array
Source paper: PMID 16217257, Table21

Genes (27):
- CRYGD (crystallin gamma D)
- KRT37 (keratin 37)
- TMEM9 (transmembrane protein 9)
- MED15 (mediator complex subunit 15)
- LAG3 (lymphocyte activating 3)
- TBXT (T-box transcription factor T)
- ISYNA1 (inositol-3-phosphate synthase 1)
- TSPY10 (testis specific protein Y-linked 10)
- HSP90B1 (heat shock protein 90 beta family member 1)
- F2 (coagulation factor II, thrombin)
- NCOR2 (nuclear receptor corepressor 2)
- CALM1 (calmodulin 1)
- GPR162 (G protein-coupled receptor 162)
- SNCB (synuclein beta)
- EMD (emerin)
- CNTFR (ciliary neurotrophic factor receptor)
- CDC42EP1 (CDC42 effector protein 1)
- NPRL2 (NPR2 like, GATOR1 complex subunit)
- GPS1 (G protein pathway suppressor 1)
- MUC6 (mucin 6, oligomeric mucus/gel-forming (gene/pseudogene))
- PGRMC1 (progesterone receptor membrane component 1)
- NPTX1 (neuronal pentraxin 1)
- WT1 (WT1 transcription factor)
- IRAG1 (inositol 1,4,5-triphosphate receptor associated 1)
- MYO7A (myosin VIIA)
- MYBPH (myosin binding protein H)
- SERPINH1 (serpin family H member 1)

Signature: StemCell_Bandres05_28genes
TABLE 2. Differentially Downregulated Expressed Genes in Non-Type 1 Fusion Ewing Cell Lines Versus Type 1 Fusion
